Organism: Homo sapiens
Source: miEAA, miRPathDB GO Biological process mature

microRNAs (6):
hsa-miR-210-3p, hsa-miR-214-3p, hsa-miR-29a-3p, hsa-miR-29b-3p, hsa-miR-300, hsa-miR-381-3p

microRNA set: cranial suture morphogenesis
